Organism: Homo sapiens
Source: miEAA, GO Annotations indirect mature

microRNAs (218):
hsa-miR-6756-5p, hsa-miR-1203, hsa-miR-4796-3p, hsa-miR-6782-5p, hsa-miR-922, hsa-miR-4502, hsa-miR-4505, hsa-miR-372-3p, hsa-miR-1343-5p, hsa-miR-92a-2-5p, hsa-miR-4787-3p, hsa-miR-7845-5p, hsa-miR-4456, hsa-miR-8089, hsa-miR-6768-5p, hsa-miR-4283, hsa-miR-4492, hsa-miR-5700, hsa-miR-5787, hsa-let-7d-5p, hsa-miR-196a-5p, hsa-miR-15b-5p, hsa-miR-1277-5p, hsa-miR-4667-5p, hsa-miR-27a-3p,
hsa-miR-3150a-3p, hsa-miR-223-5p, hsa-miR-15a-5p, hsa-miR-762, hsa-miR-3151-5p, hsa-miR-335-5p, hsa-miR-3609, hsa-miR-132-3p, hsa-miR-320a-3p, hsa-miR-6808-5p, hsa-miR-4498, hsa-miR-154-5p, hsa-miR-4432, hsa-miR-675-3p, hsa-miR-6875-5p, hsa-miR-4802-5p, hsa-miR-30c-5p, hsa-miR-654-5p, hsa-miR-106b-5p, hsa-miR-30e-5p, hsa-miR-1324, hsa-miR-660-5p, hsa-miR-3175, hsa-miR-320c, hsa-miR-4500,
hsa-miR-877-5p, hsa-miR-513c-3p, hsa-miR-30a-5p, hsa-miR-331-5p, hsa-miR-26b-5p, hsa-miR-302c-3p, hsa-miR-30d-5p, hsa-miR-6504-3p, hsa-miR-93-5p, hsa-miR-4803, hsa-miR-4278, hsa-miR-297, hsa-miR-4761-3p, hsa-miR-545-5p, hsa-miR-198, hsa-miR-541-3p, hsa-miR-130a-3p, hsa-miR-4651, hsa-miR-6509-5p, hsa-miR-302d-3p, hsa-miR-20a-5p, hsa-miR-7161-5p, hsa-miR-519d-3p, hsa-miR-216b-5p, hsa-miR-3126-5p,
hsa-miR-92b-3p, hsa-miR-655-5p, hsa-miR-939-5p, hsa-miR-489-3p, hsa-miR-708-5p, hsa-miR-17-5p, hsa-miR-548ah-5p, hsa-miR-6824-5p, hsa-miR-30b-5p, hsa-miR-424-5p, hsa-miR-302e, hsa-miR-3681-3p, hsa-miR-128-3p, hsa-miR-520e-3p, hsa-miR-373-3p, hsa-miR-500a-5p, hsa-miR-4700-5p, hsa-miR-6507-3p, hsa-miR-4489, hsa-miR-520h, hsa-miR-3924, hsa-miR-6838-5p, hsa-miR-6789-5p, hsa-miR-888-5p, hsa-miR-4429,
hsa-miR-148b-3p, hsa-miR-302b-3p, hsa-miR-3973, hsa-miR-5692a, hsa-miR-6730-5p, hsa-miR-520c-3p, hsa-miR-377-3p, hsa-miR-1229-3p, hsa-miR-4738-3p, hsa-miR-2681-5p, hsa-miR-1537-5p, hsa-miR-526b-3p, hsa-miR-3714, hsa-miR-5589-3p, hsa-miR-6766-5p, hsa-miR-16-5p, hsa-miR-6862-5p, hsa-miR-5583-5p, hsa-miR-513a-3p, hsa-miR-466, hsa-miR-3606-3p, hsa-miR-582-5p, hsa-miR-520b-3p, hsa-miR-196b-5p, hsa-miR-4313,
hsa-miR-10a-5p, hsa-miR-302a-3p, hsa-miR-4468, hsa-miR-6836-5p, hsa-miR-2278, hsa-miR-670-5p, hsa-miR-877-3p, hsa-miR-6125, hsa-miR-4763-3p, hsa-let-7c-5p, hsa-miR-138-1-3p, hsa-miR-10b-5p, hsa-miR-6763-5p, hsa-miR-432-5p, hsa-miR-4533, hsa-miR-567, hsa-miR-555, hsa-miR-5001-5p, hsa-miR-4253, hsa-miR-8070, hsa-miR-6769a-5p, hsa-miR-1225-3p, hsa-miR-548u, hsa-miR-4501, hsa-miR-3689d,
hsa-miR-1207-5p, hsa-miR-195-5p, hsa-miR-4666a-5p, hsa-miR-520d-3p, hsa-miR-9-3p, hsa-miR-5591-3p, hsa-miR-520a-3p, hsa-miR-125b-5p, hsa-miR-6873-5p, hsa-miR-6851-5p, hsa-miR-30a-3p, hsa-miR-185-3p, hsa-miR-320b, hsa-miR-4639-5p, hsa-miR-3675-3p, hsa-miR-3943, hsa-miR-223-3p, hsa-miR-4743-5p, hsa-let-7e-5p, hsa-miR-574-5p, hsa-miR-296-5p, hsa-miR-190a-3p, hsa-let-7a-5p, hsa-miR-1270, hsa-miR-27b-3p,
hsa-miR-101-3p, hsa-miR-216a-3p, hsa-let-7b-5p, hsa-miR-181a-5p, hsa-miR-7852-3p, hsa-miR-6769b-5p, hsa-miR-3662, hsa-let-7i-5p, hsa-miR-4458, hsa-miR-98-5p, hsa-miR-106a-5p, hsa-miR-4672, hsa-miR-3166, hsa-miR-3941, hsa-miR-6132, hsa-miR-6825-5p, hsa-miR-202-3p, hsa-miR-137-3p, hsa-miR-576-5p, hsa-miR-3129-3p, hsa-let-7f-5p, hsa-miR-6867-5p, hsa-miR-125a-5p, hsa-miR-124-3p, hsa-miR-329-3p,
hsa-miR-320d, hsa-miR-520g-3p, hsa-miR-4263, hsa-miR-23b-3p, hsa-miR-608, hsa-miR-497-5p, hsa-miR-487b-5p, hsa-miR-569, hsa-miR-155-5p, hsa-miR-6893-5p, hsa-miR-5011-5p, hsa-miR-4731-5p, hsa-miR-4735-5p, hsa-let-7g-5p, hsa-miR-605-3p, hsa-miR-20b-5p, hsa-miR-940, hsa-miR-345-3p

microRNA set: positive regulation of neural precursor cell proliferation (GO:2000179)
